Set: monomethylarsonic acid
Species: Homo sapiens
Database: Harmonizome dataset CTD Gene-Chemical Interactions
Link: http://ctdbase.org/detail.go?type=chem&acc=C020300
Set type: chemical
Association: gene-chemical associations by manual literature curation
Measurement: association by literature curation

Genes (15):
GSTO1, ABCC3, GSTT1, ABCC1, FANCD2, CASP3, ABCC2, CAT, GSTA2, SLCO1B1, GSTM1, AS3MT, CDC25B, SLC2A1, HEMK2
